Organism: Homo sapiens
Source: Alliance of Genome Resources disease annotations
Evidence codes: IAGP association of genotype and phenotype

Associated genes (1):
- HTRA2 (HtrA serine peptidase 2): implicated, IAGP

Disease: 3-methylglutaconic aciduria type 8
A 3-methylglutaconic aciduria that has material basis in homozygous mutation in the HTRA2 gene on chromosome 2p13.1.
Identifier: DOID:0070000
Synonyms: 3-methylglutaconic aciduria type VIII; 3-methylglutaconic aciduria type VIII, MGCA8; MGCA8
Parent terms: is a autosomal recessive disease; is a 3-methylglutaconic aciduria
